galactosylgalactosylxylosylprotein 3-beta-glucuronosyltransferase activity
Sus scrofa, Gene Ontology annotations

Catalysis of the reaction: 3-O-(beta-D-galactosyl-(1->3)-beta-D-galactosyl-(1->4)-beta-D-xylosyl)-L-seryl-[protein] + UDP-alpha-D-glucuronate = 3-O-(beta-D-GlcA-(1->3)-beta-D-Gal-(1->3)-beta-D-Gal-(1->4)-beta-D-Xyl)-L-seryl-[protein] + H+ + UDP.

Identifier: GO:0015018
Parent terms: is a glucuronosyltransferase activity
Aspect: molecular function
Evidence codes: IBA biological aspect of ancestor; IEA electronic annotation

Genes annotated directly (3):
- B3GAT1 (beta-1,3-glucuronyltransferase 1): enables, IEA; IBA
- B3GAT2 (beta-1,3-glucuronyltransferase 2): enables, IEA; IBA
- B3GAT3 (beta-1,3-glucuronyltransferase 3): enables, IEA; IBA
